rRNA pseudouridine synthesis
Rattus norvegicus, Gene Ontology annotations

The intramolecular conversion of uridine to pseudouridine in an rRNA molecule.

Identifier: GO:0031118
Parent terms: is a rRNA modification; is a pseudouridine synthesis
Child terms with annotated genes: snoRNA guided rRNA pseudouridine synthesis (4); enzyme-directed rRNA pseudouridine synthesis (5)
Aspect: biological process
Evidence codes: IBA biological aspect of ancestor; IEA electronic annotation; ISO sequence orthology

Genes annotated directly (4):
- Dkc1 (dyskerin pseudouridine synthase 1): acts upstream of or within, ISO | involved in, IBA; IEA
- Nop10 (NOP10 ribonucleoprotein): involved in, IBA
- Nop10l1 (NOP10 ribonucleoprotein like 1): involved in, IBA
- Rpusd4 (RNA pseudouridine synthase D4): involved in, IEA; ISO

Further genes annotated to more specific terms (5):
Gar1, Nhp2, Rpusd2, Rpusd3, Tsr3
